Organism: Homo sapiens
Source: ChEA3 tissue library, osteoblast
Content: genes co-expressed with the factor in samples of this tissue

Co-expressed genes (300):
CMYA5, CFAP44, DIP2A, ADAMTSL4, TXNIP, ERMAP, RBM33, CDON, RALGDS, GLG1, EVC, CHD2, PCDH12, PTGR3, ZNF337, CCNG2, SAMD8, SNX33, ZNF160, NPEPPS, WSB1, RAB40A, CEP126, SLC5A3, KDM4B,
HP1BP3, IQSEC1, FGFR1, ADAM17, POGZ, EDA2R, ABCA2, ABCB6, RP11-474D14.2, NUMA1, UBL3, ZC3H6, PHF21A, RNASE4, USP30, RBL2, CEPT1, ACAP3, B4GALT1, CICP14, CRMP1, TTLL3, PAM, TMED4, MUC1,
MSANTD2, ULK1, PCYOX1, GNRH1, MKRN1, MXI1, PROX2, LAMB2, FAM168A, KAT6B, SLC13A4, STAG3, ANKZF1, BBS1, FGF2, EGLN1, PRELP, GINM1, NHLRC3, SEC31B, DCAF5, NPR2, KHNYN, MYO18A, RNPC3,
NISCH, DDX17, ERMP1, FOSL2, RABL2A, SPG7, SLC12A7, C20orf204, PRDM1, INSIG2, KLHL29, SMARCA2, FNDC3A, PNISR, TMEM248, KLHL36, ELL2, DEGS2, PAN2, AMY2B, MIDEAS, KCTD9, ZBTB4, SLC25A36, KDM3A,
VAMP4, HECTD4, TNS2, TM9SF4, FAM13A, UBAP1L, PABPC4, PHYKPL, HSD3B7, GIGYF1, NCBP3, H6PD, PLEC, NBL1, GALC, ANTXR2, ID2, LRRK2, CBX7, ADSS1, BBS2, EFCAB14, CPD, LRP1, FAM20B,
PRRT2, GFOD3P, RBM5, SLC27A3, SRGAP1, POLR1HASP, MBTPS1, LGALS8, ERP44, VPS39, MAP3K8, WDR27, WNT9A, RP11-339B21.8, FAS, KRIT1, PPP1R3E, SGSM2, ABCC5, MNMIP1, ARNT, C6orf89, SRRM2, CRTC1, RPL5P30,
TMEM245, C14orf132, WASF3, HERC4, A4GALT, AGAP5, GGT1, SH3BP5, GFRA1, ELFN2, ZNF395, BMP6, DMTF1, AGAP9, IFT172, P4HTM, PPP1R16A, KIAA0319L, RALGAPA2, PRMT2, KDM2A, IFNAR1, ATG16L2, KIRREL1, OSBPL3,
CIC, BNIP3L, UNKL, GCC2, ZNF528, MMP19, JMJD7-PLA2G4B, TMEM198B, TTC17, RP11-61L23.2, KDM6B, TOB2, ADAMTS13, MAST3, GTF2IRD2B, PPP4R1L, RBMS1, ACADVL, DUSP1, PPP1R3C, HSF4, KIAA1614, LPIN3, PPP1R3G, NLGN2,
CREBZF, NEIL1, ZNF667, TEK, ZER1, POFUT4, NPIPB4, SH3D19, MST1, ERCC5, CAT, FYRD1, EPHA4, CRY2, GSE1, TTBK2, BAZ2A, CRLF1, TUBG2, CUL9, MTMR11, NBPF11, SPATA18, GTF2I, BICRAL,
BMS1P1, SFXN3, PLAG1, PRSS53, SLC25A27, CABIN1, RARA, AASDH, NCSTN, KCTD11, PCNX1, STX16, MEGF8, APBB3, METRNL, MTMR3, SUMF1, ARPC4-TTLL3, SGCB, OGA, DIPK2A, BTG1, ANGPTL2, CLASP1, IGFBP3,
NBPF12, PKN2, POLI, TUBGCP6, FAM234B, TBC1D9B, BMI1, CBFA2T2, LRRN4CL, STK36, ZNF862, SERPING1, RUFY3, MLLT6, ABI2, EHBP1, CD81, NFATC4, PLXNB2, PIAS1, HFE, TSHZ1, GOLGA1, ANKRD24, SMARCD3,
GDPD3, RAB11FIP3, RTKN, CROCC, ZNF251, TMEM94, ATXN7, MARCHF6, CD46, SPPL2A, TRAM2, AHSA2P, ZNF404, PLAGL1, LRRC75B, TP53BP1, TSKS, CD27, ISLR, SLC9A9, JUNB, PENK, EZH1, NDRG1, OR1Q1

Transcription factor: RUNX1 (RUNX family transcription factor 1)
